androgen catabolic process
Rattus norvegicus, Gene Ontology annotations

The chemical reactions and pathways resulting in the breakdown of androgens, C19 steroid hormones that can stimulate the development of male sexual characteristics.

Identifier: GO:0006710
Synonyms: androgen breakdown; androgen catabolism; androgen degradation
Parent terms: is a steroid catabolic process; is a androgen metabolic process; is a hormone catabolic process
Aspect: biological process
Evidence codes: IDA direct assay; IEA electronic annotation; ISO sequence orthology

Genes annotated directly (5):
- Akr1c14 (aldo-keto reductase family 1, member C14): involved in, IDA PMID:28552457
- Cyp19a1 (cytochrome P450, family 19, subfamily a, polypeptide 1): involved in, ISO
- Hsd17b11 (hydroxysteroid (17-beta) dehydrogenase 11): involved in, IEA; ISO
- Spp1 (secreted phosphoprotein 1): involved in, IEA; ISO
- Srd5a1 (steroid 5 alpha-reductase 1): involved in, IDA PMID:2339109
